Organism: Homo sapiens
Source: MSigDB 2026.2.Hs, GO biological process

Members (87):
ACADM, ADIPOQ, AKR1B1, ALDOA, ALDOB, ALDOC, ARPP19, ATF4, C1QTNF12, C1QTNF3, CHST15, CLK2, CREB1, CRTC2, CRY1, CTDSPL2, DDB1, DGAT2, DGKQ, ENO1, ENO2, ENO3, EP300, ERFE, FBP1,
FBP2, FOXO1, G6PC1, G6PC2, G6PC3, G6PD, GAPDH, GAPDHS, GCG, GCK, GNMT, GOT1, GPI, INS, KAT2A, MDH2, MIR103A1, MIR107, MST1, MTCL2, NNMT, NR0B1, OGT, PC, PCK1,
PCK2, PDK2, PER2, PFKFB1, PFKFB2, PFKFB3, PFKFB4, PGAM1, PGAM2, PGK1, PGK2, PGM1, PGP, PPARGC1A, PRKACA, PRKAG1, PRKAG2, PRKAG3, PTPN2, RBP4, SDHAF3, SDS, SELENOS, SIK1, SIRT1,
SIRT6, SIRT7, SLC25A10, SLC25A11, SLC25A13, SLC37A4, SLC39A14, SORD, TCF7L2, TPI1, USP7, ZNF692

Gene set: GOBP_MONOSACCHARIDE_BIOSYNTHETIC_PROCESS
monosaccharide biosynthetic process
Exact source: GO:0046364
